Organism: Mus musculus
Source: miEAA, GO Annotations indirect mature

microRNAs (31):
- mmu-miR-100-5p
- mmu-miR-1194
- mmu-miR-1195
- mmu-miR-125b-2-3p
- mmu-miR-1264-3p
- mmu-miR-1843b-5p
- mmu-miR-1955-5p
- mmu-miR-19b-3p
- mmu-miR-24-3p
- mmu-miR-26a-5p
- mmu-miR-26b-5p
- mmu-miR-3089-5p
- mmu-miR-3106-5p
- mmu-miR-324-3p
- mmu-miR-3471
- mmu-miR-3475-3p
- mmu-miR-369-3p
- mmu-miR-374b-5p
- mmu-miR-466b-3p
- mmu-miR-466c-3p
- mmu-miR-466l-3p
- mmu-miR-466p-3p
- mmu-miR-468-3p
- mmu-miR-5114
- mmu-miR-5133
- mmu-miR-546
- mmu-miR-710
- mmu-miR-743a-3p
- mmu-miR-743b-3p
- mmu-miR-99a-5p
- mmu-miR-99b-5p

microRNA set: UDP-N-acetylglucosamine transmembrane transporter activity (GO:0005462)
